Organism: Drosophila melanogaster
Source: GTRD 18.06 (part 1 of 3)
Method: at least one ChIP-seq meta-cluster of the factor in the promoter, -1000 to +100 bp from the transcription start site

Bound genes (8089):
128up, 14-3-3epsilon, 14-3-3zeta, 2mit, 4E-T, 5-HT1A, 5-HT7, 5SrRNA:CR33417, 5SrRNA:CR33418, 5SrRNA:CR33419, a, a10, a6, Aatf, aay, ab, Abca3, ABCB7, Abcd1, Abcd3, abd-A, Abd-B, Abi, Abl, Abp1,
abs, ac, Ac76E, Ac78C, Acadvl, Acat2, Acbp1, Acbp2, ACC, AcCoAS, Ace, Achl, acj6, Ack, Ack-like, Acn, ACOX1, Acox3, Acp32CD, Acp63F, acs, Acsl, Act42A, Act5C, Actbeta,
Actn, Actn3, ACXD, Acyp2, Ada, Ada2a, Ada2b, Ada3, Adar, Adat1, Adck1, ADD1, Adf1, Adgf-A, Adgf-A2, AdipoR, Adk2, Adk3, adp, Adsl, Adss, Aduk, Ae2, Aef1, Afg3l2,
aft, Afti, AGBE, ago, AGO1, AGO2, Agpat1, Agpat2, Agpat3, Agpat4, Agps, agt, Ahcy, AhcyL1, AIF, AIMP1, AIMP3, Ak3, Ak6, Akap200, AkhR, akirin, Akr1B, Akt, al,
Aladin, AlaRS-m, Alas, alc, Ald1, Aldh, Aldh-III, Aldh7A1, Alg-2, Alg1, Alg11, Alg13, Alg2, Alg3, Alg9, Alh, alien, ALiX, Alk, AlkB, Alp1, Alp12, alph, alpha-Catr, alpha-Est10,
alpha-Est7, alpha-Est9, alpha-Man-Ia, alpha-Man-Ib, alpha-Man-IIa, alpha-Man-IIb, alpha-Spec, alpha4GT1, alphaCOP, alphaKap4, alphaSnap, alphaTub84B, alphaTub84D, Alr, Als2, alt, Ama, amon, AMPdeam, Amph, AMPKalpha, amrt, Amt, Amun, amx,
ana, ana1, ana2, ana3, Ance, Ance-5, anchor, angel, Ank2, Ankle2, anne, anox, Anp, Antp, AnxB10, AnxB11, AnxB9, aop, aos, Aos1, AOX1, AOX3, AOX4, ap, AP-1-2beta,
AP-1gamma, AP-1sigma, AP-2alpha, AP-2sigma, Apc, ApepP, aph-1, aPKC, Apl, Aplip1, apolpp, app, APP-BP1, Appl, Aprt, Aps, apt, Apt1, Aptx, AQP, ara, aralar1, Arc1, Arc2, Arc42,
Archease, Arf1, Arf4, Arf6, ArfGAP1, ArfGAP3, Arfip, Arfrp1, Argk1, Argk2, Arglu1, Argp, ArgRS, ArgRS-m, ari-1, Arl1, Arl2, Arl4, Arl5, Arl6IP1, Arl8, arm, armi, Arms, Arp10,
Arp3, Arp5, Arp53D, Arpc1, Arpc2, Arpc4, Arpc5, arr, Ars2, Art1, Art2, Art3, Art4, Art7, Art8, Art9, Arts, aru, arx, Asap, Asator, Asciz, asf1, ash1, ash2,
Ask1, asl, AsnRS, AsnS, asp, Asph, ASPP, AspRS, AspRS-m, asrij, asRNA:bsAS, asRNA:CR11538, asRNA:CR31845, asRNA:CR42547, asRNA:CR42871, asRNA:CR43243, asRNA:CR43257, asRNA:CR43425, asRNA:CR43426, asRNA:CR43466, asRNA:CR43467, asRNA:CR43469, asRNA:CR43470, asRNA:CR43478, asRNA:CR43481,
asRNA:CR43609, asRNA:CR43629, asRNA:CR43723, asRNA:CR43730, asRNA:CR43786, asRNA:CR43820, asRNA:CR43833, asRNA:CR43889, asRNA:CR43898, asRNA:CR43933, asRNA:CR43957, asRNA:CR44018, asRNA:CR44019, asRNA:CR44031, asRNA:CR44095, asRNA:CR44107, asRNA:CR44168, asRNA:CR44169, asRNA:CR44179, asRNA:CR44224, asRNA:CR44291, asRNA:CR44293, asRNA:CR44304, asRNA:CR44321, asRNA:CR44340,
asRNA:CR44367, asRNA:CR44368, asRNA:CR44370, asRNA:CR44375, asRNA:CR44381, asRNA:CR44390, asRNA:CR44429, asRNA:CR44431, asRNA:CR44512, asRNA:CR44653, asRNA:CR44724, asRNA:CR44807, asRNA:CR44841, asRNA:CR44843, asRNA:CR44850, asRNA:CR44866, asRNA:CR44892, asRNA:CR44962, asRNA:CR44972, asRNA:CR44976, asRNA:CR44982, asRNA:CR44989, asRNA:CR44990, asRNA:CR44996, asRNA:CR45008,
asRNA:CR45009, asRNA:CR45028, asRNA:CR45108, asRNA:CR45121, asRNA:CR45132, asRNA:CR45134, asRNA:CR45135, asRNA:CR45142, asRNA:CR45143, asRNA:CR45162, asRNA:CR45163, asRNA:CR45175, asRNA:CR45185, asRNA:CR45268, asRNA:CR45270, asRNA:CR45281, asRNA:CR45342, asRNA:CR45371, asRNA:CR45396, asRNA:CR45397, asRNA:CR45479, asRNA:CR45481, asRNA:CR45518, asRNA:CR45520, asRNA:CR45525,
asRNA:CR45549, asRNA:CR45612, asRNA:CR45620, asRNA:CR45621, asRNA:CR45623, asRNA:CR45714, asRNA:CR45828, asRNA:CR45865, asRNA:CR45868, asRNA:CR45873, asRNA:CR45874, asRNA:CR45889, asRNA:CR45891, asRNA:CR45895, asRNA:CR45912, asRNA:CR45925, asRNA:CR45928, asRNA:CR45929, asRNA:CR45951, asRNA:CR46005, asRNA:CR46055, asRNA:CR46067, asRNA:CR46070, asRNA:CR46082, asRNA:CR46093,
asRNA:CR46104, asRNA:CR46107, asRNA:CR46255, asRNA:CR46262, asRNA:CR46263, asRNA:Eig63F-2, ast, AstA-R1, asun, Asx, Atat, ATbp, Atet, Atf3, Atf6, Atg1, Atg13, Atg14, Atg16, Atg17, Atg18a, Atg18b, Atg2, Atg3, Atg4b,
Atg5, Atg6, Atg8a, Atg9, ath, atilla, atl, atms, ato, atos, Atox1, ATP6AP2, ATP7, ATP8A, ATP8B, Atpalpha, ATPCL, ATPsynB, ATPsynbeta, ATPsynC, ATPsynCF6, ATPsynD, ATPsyndelta, ATPsynE, ATPsynF,
ATPsyngamma, ATPsynO, AttA, Atu, Atx2, Atxn7, aurA, aus, aux, ave, awd, Awh, axed, Axn, Axs, Axud1, B-H1, B-H2, B4, B52, bab2, babo, babos, Bacc, baf,
bai, Baldspot, ball, bam, bap, Bap111, Bap170, Bap55, Bap60, barc, bark, barr, baz, bbc, bbg, BBIP1, BBS1, bbx, bc10, BCAS2, Bcat, bcd, bchs, BCL7-like, bcn92,
Bdbt, bdg, Bdp1, bdwf, be, BEAF-32, beag, beat-Ia, beat-Ic, beat-IIIa, beat-IIIb, beat-IIIc, beat-IV, beat-Va, beat-Vb, beat-VII, beg, bel, Bem46, ben, bero, Best1, Best2, Bet1, Bet3,
beta'COP, beta-Man, beta-PheRS, beta-Spec, beta3GalTII, beta4GalNAcTA, beta4GalNAcTB, beta4GalT7, betaCOP, betaggt-I, betaGlu, betaTub56D, betaTub97EF, BHD, bi, BI-1, bib, bic, BicD, Bicra, bif, bigmax, Bin1, bin3, bip1,
Bka, blanks, Blimp-1, Blm, Blos4, blot, blow, blp, blw, bma, Bmcp, bmm, bnb, BNIP3, bnl, boca, bocks, BOD1, Boh2, boi, bol, bon, bonsai, Boot, bora,
BORCS5, BORCS6, BORCS7, borr, botv, bou, bowl, br, Br140, brat, Brca2, Brd, Brd7-9, Brd8, Bre1, Brf, brk, brm, Brms1, Bro, brp, Brr2, bru2, bru3, Bruce,
brun, brv3, brwl, bs, bsd, bsf, Bsg, bsh, bsk, BTBD9, BtbVII, btd, BthD, Btk, btn, Btnd, btsz, btz, Bub1, BubR1, Buffy, bug, BuGZ, Bulli, bun,
bur, bves, Bx, Bx42, by, byn, bys, c(3)G, c11.1, c12.1, c12.2, C15, C1GalTA, C3G, ca, Ca-Ma2d, CaBP1, cac, cact, cactin, cad, Cad74A, Cad86C, Cad87A, Cad88C,
Cad96Ca, Cad96Cb, Cad99C, CadN, Cadps, Caf1-105, Caf1-180, Caf1-55, CAH3, CAH8, CAHbeta, cal1, CalpA, CalpB, CalpC, Calr, Cals, Calx, caly, Cam, CaMKI, CaMKII, Camp, cana, CanB,
CanB2, CAP, Cap-G, Cap-H2, Caper, Capr, caps, capu, car, cas, CASK, Cat, cathD, caup, cav, caz, cbc, Cbl, CBP, Cbp20, Cbs, cbt, Ccdc114, CCDC53, Ccdc85,
CCHa2, Cchl, Ccm3, CCT1, CCT2, CCT4, CCT5, CCT6, CCT7, CCT8, Ccz1, CD98hc, Cda4, Cda5, CDase, Cdc14, Cdc16, Cdc27, Cdc37, Cdc42, Cdc5, Cdc50, Cdc6, Cdc7, Cdep,
CdGAPr, cdi, Cdk1, Cdk12, Cdk2, CDK2AP1, Cdk4, Cdk7, Cdk9, cdm, Cds, Ced-12, ced-6, CenB1A, CenG1A, Cenp-C, Cep135, Cep164, Cep97, Cerk, cert, Cf2, Cfp1, Cftr, cg,
CG10005, CG10011, CG10019, CG10026, CG10038, CG10053, CG10055, CG10068, CG10077, CG10089, CG10098, CG10126, CG10132, CG10137, CG10139, CG10147, CG10151, CG10164, CG10165, CG10171, CG10177, CG10184, CG10194, CG10209, CG10211,
CG10214, CG10232, CG10237, CG1024, CG10254, CG10265, CG10274, CG10283, CG10286, CG10311, CG10321, CG10324, CG10332, CG10333, CG10336, CG10338, CG10340, CG10343, CG10347, CG10348, CG10353, CG10359, CG10365, CG10366, CG10375,
CG10376, CG10383, CG10395, CG10405, CG10413, CG10417, CG10418, CG10428, CG10431, CG10433, CG10435, CG10444, CG10445, CG10462, CG10465, CG10466, CG10467, CG10470, CG10479, CG10492, CG10512, CG10516, CG10527, CG10543, CG10555,
CG10559, CG10561, CG10565, CG10570, CG10576, CG10581, CG10589, CG10600, CG10602, CG10616, CG10621, CG10628, CG10631, CG10646, CG10657, CG10660, CG10669, CG10674, CG10713, CG10731, CG10737, CG10738, CG1074, CG10747, CG10764,
CG10802, CG10804, CG10809, CG10859, CG10863, CG10864, CG10874, CG10877, CG10898, CG10903, CG10914, CG10931, CG10936, CG10939, CG10947, CG10948, CG10949, CG10962, CG10973, CG11000, CG11007, CG1103, CG11030, CG11034, CG11035,
CG11044, CG1105, CG11050, CG11052, CG11069, CG11076, CG11085, CG11089, CG11109, CG11122, CG11123, CG11127, CG11141, CG11145, CG11147, CG11151, CG1116, CG11168, CG11170, CG11178, CG11180, CG11200, CG11241, CG11247, CG11248,
CG11257, CG11263, CG11275, CG11279, CG11294, CG11307, CG11309, CG11317, CG11333, CG11334, CG11353, CG11357, CG11360, CG11362, CG11367, CG11380, CG11382, CG11396, CG11398, CG11403, CG11409, CG11413, CG11414, CG1142, CG11426,
CG11436, CG11438, CG11444, CG11454, CG11456, CG1146, CG11474, CG11498, CG11504, CG11523, CG11537, CG11560, CG11563, CG11583, CG11590, CG11593, CG11596, CG11597, CG11601, CG11608, CG11617, CG11638, CG11655, CG11658, CG11679,
CG11686, CG11699, CG11700, CG11714, CG1172, CG11722, CG11723, CG11737, CG11741, CG11755, CG11768, CG11771, CG11777, CG11779, CG11788, CG11790, CG11791, CG11807, CG11808, CG11811, CG11815, CG11825, CG11839, CG11857, CG11858,
CG11882, CG11883, CG11885, CG11899, CG11902, CG11905, CG11906, CG11920, CG11927, CG11929, CG11961, CG11964, CG11970, CG11975, CG11980, CG11983, CG12010, CG12016, CG12017, CG12024, CG12025, CG12054, CG12065, CG12071, CG12075,
CG12081, CG12084, CG12091, CG12093, CG12096, CG12099, CG12104, CG12107, CG12112, CG12121, CG12123, CG12128, CG12134, CG12155, CG12159, CG12194, CG12206, CG12213, CG12219, CG12224, CG12236, CG12237, CG12268, CG1227, CG12288,
CG12290, CG12299, CG12301, CG12316, CG12320, CG12325, CG1233, CG12341, CG12343, CG1236, CG12362, CG12375, CG12379, CG12384, CG1239, CG12391, CG12395, CG12402, CG12481, CG12496, CG12531, CG12541, CG12547, CG12560, CG12567,
CG12576, CG12581, CG12605, CG12608, CG12617, CG12643, CG1265, CG12698, CG12702, CG12708, CG12713, CG12728, CG1273, CG12730, CG12744, CG12746, CG12768, CG12769, CG12795, CG12811, CG12814, CG12818, CG12828, CG12848, CG12849,
CG12851, CG12853, CG12863, CG12877, CG12880, CG12895, CG12896, CG12909, CG12929, CG12935, CG12945, CG12947, CG12948, CG12964, CG12974, CG12984, CG12986, CG1299, CG12991, CG13001, CG13002, CG13004, CG13005, CG13014, CG13016,
CG13018, CG13024, CG13032, CG13045, CG13046, CG13055, CG1307, CG13077, CG13082, CG13085, CG13086, CG13088, CG1309, CG13096, CG13097, CG13101, CG13108, CG13117, CG13123, CG13124, CG13148, CG1316, CG13168, CG1317, CG13177,
CG13185, CG13192, CG13204, CG13220, CG13228, CG13229, CG13248, CG13252, CG13272, CG13287, CG13293, CG13295, CG13300, CG13305, CG13319, CG13321, CG13326, CG13334, CG13339, CG13344, CG13373, CG13377, CG13380, CG13384, CG13390,
CG13392, CG13398, CG13430, CG1344, CG13484, CG13501, CG13506, CG13516, CG13531, CG13532, CG1354, CG13551, CG13560, CG13585, CG13599, CG1360, CG13603, CG13605, CG13606, CG13609, CG13623, CG13625, CG13627, CG13630, CG13631,
CG13640, CG13654, CG13667, CG13671, CG13676, CG13685, CG13689, CG13692, CG13698, CG13699, CG13707, CG1371, CG13737, CG13739, CG13742, CG13743, CG13751, CG13760, CG13766, CG13775, CG13784, CG13806, CG13807, CG13850, CG13875,
CG13887, CG13893, CG13894, CG13895, CG13896, CG13901, CG13907, CG13912, CG13917, CG13919, CG13920, CG13921, CG13926, CG13928, CG13937, CG13949, CG13954, CG13955, CG13978, CG13982, CG13994, CG13995, CG13996, CG14005, CG14020,
CG14024, CG14036, CG14042, CG14043, CG14050, CG14053, CG14074, CG14085, CG14100, CG14118, CG14130, CG14132, CG14135, CG1416, CG14174, CG14182, CG14185, CG14186, CG14194, CG14200, CG14207, CG14220, CG14223, CG14234, CG14244,
CG14252, CG14253, CG14257, CG14275, CG14286, CG14292, CG14301, CG14304, CG14312, CG14321, CG14322, CG14326, CG14339, CG14352, CG14391, CG14395, CG1440, CG14400, CG14406, CG14408, CG14411, CG14414, CG14434, CG14435, CG14439,
CG14440, CG14441, CG14448, CG14450, CG14464, CG14478, CG14480, CG14483, CG14502, CG14505, CG14535, CG14543, CG14545, CG14561, CG14562, CG14567, CG14591, CG14609, CG14610, CG14621, CG14635, CG14641, CG14645, CG14646, CG14647,
CG14650, CG14657, CG14664, CG14669, CG14671, CG14683, CG14693, CG14696, CG14710, CG14711, CG14712, CG14715, CG14721, CG14722, CG14757, CG14762, CG14764, CG14767, CG14795, CG14805, CG14810, CG14817, CG14829, CG14830, CG14853,
CG14855, CG1486, CG14860, CG14864, CG14879, CG14903, CG14907, CG1492, CG14960, CG14965, CG14966, CG14968, CG14969, CG14971, CG14982, CG14985, CG14989, CG14990, CG14995, CG15011, CG15012, CG15014, CG15019, CG15024, CG15025,
CG15027, CG1504, CG15046, CG15073, CG15082, CG15083, CG15084, CG15097, CG15098, CG15099, CG15107, CG15111, CG15117, CG15118, CG15120, CG1513, CG15160, CG15172, CG15208, CG15211, CG15213, CG15236, CG15247, CG15269, CG15279,
CG1532, CG15356, CG15362, CG15365, CG15375, CG15386, CG15390, CG15404, CG15414, CG1542, CG15431, CG15432, CG15435, CG1544, CG15443, CG15445, CG15465, CG15484, CG15514, CG15517, CG15525, CG15528, CG15533, CG15535, CG15536,
CG15544, CG15561, CG15601, CG15611, CG15628, CG15646, CG15649, CG15653, CG15706, CG1571, CG15715, CG15717, CG1572, CG15739, CG15743, CG15747, CG1575, CG15754, CG15765, CG15771, CG1578, CG15784, CG15803, CG15812, CG15814,
CG1582, CG15822, CG15824, CG15861, CG15891, CG15892, CG15894, CG15905, CG15908, CG15912, CG15916, CG15930, CG1598, CG1607, CG1620, CG1622, CG1628, CG1632, CG1635, CG1636, CG1637, CG1640, CG1648, CG1662, CG1663,
CG16700, CG1671, CG16711, CG16717, CG16753, CG1677, CG16779, CG16786, CG16787, CG16798, CG16799, CG16800, CG16812, CG16854, CG16865, CG16868, CG16888, CG16896, CG16903, CG16935, CG1695, CG16952, CG16953, CG16956, CG16959,
CG16972, CG16974, CG16989, CG17002, CG17019, CG1703, CG17032, CG17036, CG17059, CG17065, CG17068, CG17075, CG17078, CG17104, CG17110, CG17121, CG17124, CG17127, CG17129, CG17141, CG17145, CG17167, CG17186, CG17202, CG17207,
CG17211, CG17219, CG17221, CG17230, CG17233, CG17249, CG17260, CG17267, CG17271, CG17287, CG17292, CG17294, CG17321, CG17327, CG17328, CG17343, CG17364, CG1737, CG1738, CG17385, CG17486, CG17490, CG17493, CG1750, CG17508,
CG17528, CG17544, CG17562, CG17568, CG17574, CG17597, CG17598, CG17600, CG17625, CG1764, CG17646, CG17648, CG17652, CG17658, CG17660, CG17672, CG17681, CG17683, CG17698, CG17712, CG17721, CG17724, CG17734, CG17746, CG17754,
CG17776, CG17778, CG17786, CG17816, CG17834, CG17839, CG17841, CG1785, CG17855, CG17883, CG17896, CG17919, CG17928, CG17977, CG18011, CG18048, CG1806, CG18081, CG18094, CG1812, CG18135, CG18170, CG18178, CG18213, CG1824,
CG18259, CG18262, CG18265, CG18278, CG18343, CG1835, CG1840, CG18418, CG18428, CG18476, CG1850, CG18507, CG18508, CG18528, CG18547, CG18549, CG18596, CG18599, CG18659, CG18661, CG18749, CG18766, CG18809, CG18870, CG1888,
CG1896, CG1902, CG1907, CG1910, CG1927, CG1943, CG1951, CG1965, CG1998, CG2003, CG2004, CG2006, CG2017, CG2059, CG2082, CG2100, CG2116, CG2124, CG2126, CG2145, CG2162, CG2182, CG2200, CG2201, CG2202,
CG2211, CG2217, CG2218, CG2224, CG2225, CG2246, CG2247, CG2258, CG2260, CG2269, CG2310, CG2321, CG2519, CG2528, CG2604, CG2614, CG2641, CG2656, CG2685, CG2691, CG2694, CG2698, CG2701, CG2712, CG2747,
CG2765, CG2767, CG2790, CG2794, CG2811, CG2812, CG2818, CG2841, CG2852, CG2854, CG2865, CG2875, CG2887, CG2889, CG2906, CG2909, CG2915, CG2921, CG2924, CG2926, CG2930, CG2931, CG2972, CG2991, CG2993,
CG30015, CG30016, CG30020, CG3008, CG30089, CG3009, CG30091, CG30094, CG30096, CG30100, CG30103, CG30105, CG30109, CG30114, CG30116, CG30120, CG30122, CG30156, CG30159, CG30161, CG30183, CG30196, CG3021, CG30283, CG30289,
CG30291, CG30323, CG30338, CG30344, CG30349, CG3036, CG30373, CG30377, CG30379, CG3038, CG30380, CG30383, CG30389, CG30392, CG30394, CG3040, CG30403, CG30414, CG30419, CG30423, CG30427, CG30428, CG3045, CG30458, CG30460,
CG30466, CG30467, CG30472, CG30484, CG30496, CG3061, CG3071, CG3085, CG3097, CG31021, CG31038, CG3104, CG31041, CG31064, CG3107, CG31075, CG31098, CG31100, CG31109, CG31111, CG31121, CG31122, CG31125, CG31126, CG31140,
CG31141, CG31145, CG31176, CG31191, CG31195, CG31211, CG31220, CG31221, CG31223, CG31224, CG31229, CG31230, CG31278, CG31279, CG31287, CG31342, CG31344, CG31368, CG31381, CG31388, CG31436, CG31441, CG31457, CG31460, CG31493,
CG31510, CG31516, CG31522, CG31523, CG31559, CG31601, CG31612, CG31626, CG3163, CG31635, CG31637, CG31638, CG31643, CG3165, CG31650, CG31673, CG31674, CG31676, CG31678, CG3168, CG31688, CG31705, CG31710, CG31717, CG31729,
CG31743, CG31751, CG31759, CG31760, CG31776, CG31789, CG31793, CG31798, CG31800, CG31808, CG31809, CG31810, CG31816, CG31855, CG31869, CG31871, CG31886, CG31908, CG31915, CG31917, CG31922, CG31928, CG31937, CG31955, CG31957,
CG31974, CG3198, CG31998, CG31999, CG32017, CG32022, CG32052, CG32061, CG32066, CG32075, CG32085, CG32091, CG32095, CG32100, CG32107, CG32112, CG32115, CG32137, CG32147, CG32161, CG32170, CG32176, CG32182, CG32195, CG32202,
CG32206, CG32221, CG32225, CG3223, CG32243, CG3225, CG3226, CG32263, CG32264, CG32267, CG32276, CG32280, CG32301, CG32313, CG32318, CG32333, CG32344, CG32365, CG32369, CG32407, CG32409, CG32425, CG32428, CG32436, CG32440,
CG32447, CG32452, CG32473, CG32483, CG32485, CG32486, CG32500, CG3251, CG32512, CG3253, CG32533, CG32536, CG32537, CG32547, CG32554, CG3257, CG32573, CG32576, CG32579, CG32590, CG32599, CG32625, CG32638, CG32645, CG32647,
CG32679, CG32694, CG32700, CG32720, CG32767, CG3277, CG32772, CG32793, CG32795, CG3281, CG32812, CG32813, CG32814, CG32816, CG32832, CG32944, CG32982, CG33017, CG3308, CG3309, CG33090, CG33095, CG33096, CG33107, CG33111,
CG33116, CG33120, CG33144, CG33155, CG33169, CG33170, CG33177, CG33181, CG33203, CG33217, CG33225, CG33228, CG33230, CG33268, CG33272, CG33284, CG33298, CG33303, CG33307, CG33325, CG33331, CG33332, CG3337, CG33453, CG33465,
CG33474, CG3349, CG33493, CG33494, CG33514, CG33523, CG3356, CG3358, CG33626, CG33632, CG33635, CG33639, CG33647, CG33658, CG33672, CG33679, CG3368, CG33687, CG33689, CG33695, CG33722, CG3376, CG33791, CG33792, CG3386,
CG33932, CG33939, CG33941, CG33947, CG33958, CG3397, CG33981, CG33995, CG34001, CG34005, CG34007, CG34015, CG34033, CG34038, CG34039, CG34054, CG34056, CG3407, CG3408, CG34106, CG34112, CG34115, CG34126, CG34132, CG34133,
CG34135, CG34136, CG34140, CG34150, CG34163, CG34164, CG34174, CG34183, CG34193, CG34195, CG34199, CG3420, CG34200, CG34203, CG34210, CG34213, CG34221, CG34228, CG34229, CG34231, CG34244, CG34253, CG34288, CG34290, CG34293,
CG34299, CG3430, CG34308, CG34310, CG34313, CG34315, CG34338, CG3434, CG34345, CG34347, CG34348, CG34353, CG34354, CG34355, CG34357, CG3436, CG34367, CG3437, CG34370, CG34376, CG34377, CG34384, CG34386, CG34396, CG34398,
CG34409, CG34417, CG34447, CG3448, CG3500, CG3505, CG3520, CG3527, CG3529, CG3534, CG3548, CG3552, CG3556, CG3558, CG3566, CG3589, CG3594, CG3603, CG3609, CG3618, CG3625, CG3626, CG3631, CG3632, CG3634,
CG3638, CG3651, CG3655, CG3662, CG3663, CG3698, CG3702, CG3703, CG3704, CG3719, CG3726, CG3735, CG3740, CG3744, CG3760, CG3764, CG3770, CG3776, CG3777, CG3788, CG3792, CG3793, CG3803, CG3808, CG3815,
CG3817, CG3823, CG3829, CG3842, CG3847, CG3860, CG3862, CG3880, CG3894, CG3902, CG3909, CG3918, CG3919, CG3955, CG3961, CG40006, CG4004, CG40045, CG40191, CG4020, CG4022, CG40228, CG4025, CG4036, CG4041,
CG4042, CG4045, CG4049, CG4074, CG4080, CG4098, CG4101, CG41099, CG41128, CG4115, CG4119, CG4133, CG41378, CG4168, CG4174, CG4186, CG4199, CG4210, CG42232, CG42238, CG42240, CG42245, CG42258, CG42260, CG42268,
CG42269, CG42271, CG42272, CG4230, CG42306, CG42307, CG42322, CG42324, CG42327, CG42331, CG42336, CG42337, CG42340, CG42342, CG42353, CG42360, CG42361, CG42365, CG42371, CG42372, CG42376, CG4238, CG42382, CG4239, CG42391,
CG42394, CG42402, CG42404, CG42445, CG42450, CG42458, CG42488, CG42495, CG42496, CG42497, CG42502, CG42507, CG42512, CG42516, CG42518, CG42524, CG42526, CG42535, CG42536, CG42540, CG42542, CG42553, CG42556, CG42557, CG42558,
CG42561, CG42564, CG42568, CG4259, CG42613, CG42637, CG42663, CG4267, CG42671, CG42673, CG42674, CG42676, CG42680, CG4269, CG42694, CG42699, CG42700, CG42709, CG42711, CG42724, CG42740, CG42741, CG42747, CG42748, CG42750,
CG42784, CG42788, CG42795, CG42806, CG4281, CG42810, CG42813, CG4282, CG42832, CG42833, CG42837, CG4286, CG4291, CG4293, CG4294, CG4297, CG43051, CG43066, CG43072, CG43074, CG43078, CG43102, CG43116, CG4313, CG43155,
CG43163, CG4318, CG43190, CG43191, CG43192, CG43203, CG43219, CG43229, CG43246, CG43273, CG4328, CG43293, CG43295, CG43319, CG4332, CG43326, CG43333, CG43335, CG43341, CG43342, CG43345, CG43346, CG43347, CG43366, CG43367,
CG4338, CG43386, CG43389, CG43394, CG4360, CG4364, CG43658, CG43689, CG43693, CG43707, CG43725, CG43732, CG43736, CG43739, CG4374, CG43750, CG43759, CG43783, CG43795, CG43814, CG43845, CG43850, CG43861, CG43867, CG43886,
CG4390, CG4393, CG43954, CG43980, CG44000, CG44001, CG44004, CG44040, CG44088, CG44094, CG44194, CG4424, CG44242, CG44249, CG44286, CG44325, CG44355, CG4440, CG4452, CG44532, CG4455, CG4456, CG4467, CG4476, CG44774,
CG44838, CG4496, CG4497, CG45002, CG4502, CG45045, CG45049, CG45064, CG45065, CG45069, CG45085, CG45086, CG45087, CG45088, CG45092, CG45101, CG4511, CG45218, CG45263, CG4537, CG45428, CG4554, CG45544, CG4565, CG4572,
CG4586, CG4592, CG4596, CG4597, CG4598, CG4607, CG4610, CG4611, CG4612, CG4615, CG4619, CG4622, CG46244, CG4627, CG46280, CG46281, CG4629, CG4630, CG46301, CG46303, CG46304, CG46306, CG46308, CG46309, CG46310,
CG46311, CG46312, CG46314, CG46315, CG46316, CG46319, CG46320, CG46321, CG46339, CG4645, CG4660, CG4676, CG4678, CG4679, CG4686, CG4707, CG4733, CG4743, CG4751, CG4766, CG4789, CG4806, CG4820, CG4822, CG4853,
CG4854, CG4860, CG4880, CG4882, CG4887, CG4896, CG4914, CG4927, CG4928, CG4949, CG4951, CG4968, CG4970, CG4972, CG4975, CG4984, CG4991, CG5001, CG5002, CG5004, CG5021, CG5026, CG5033, CG5056, CG5065,
CG5068, CG5080, CG5087, CG5098, CG5112, CG5114, CG5116, CG5131, CG5149, CG5151, CG5174, CG5180, CG5191, CG5196, CG5199, CG5214, CG5217, CG5235, CG5250, CG5254, CG5273, CG5276, CG5281, CG5292, CG5323,
CG5326, CG5327, CG5339, CG5346, CG5355, CG5359, CG5377, CG5390, CG5412, CG5439, CG5445, CG5446, CG5447, CG5455, CG5478, CG5493, CG5498, CG5500, CG5504, CG5509, CG5510, CG5521, CG5532, CG5535, CG5541,
CG5543, CG5554, CG5555, CG5567, CG5569, CG5577, CG5592, CG5611, CG5639, CG5653, CG5664, CG5674, CG5676, CG5704, CG5707, CG5708, CG5715, CG5721, CG5726, CG5727, CG5731, CG5742, CG5746, CG5757, CG5758,
CG5767, CG5776, CG5787, CG5793, CG5800, CG5805, CG5815, CG5823, CG5828, CG5835, CG5850, CG5853, CG5854, CG5861, CG5877, CG5880, CG5885, CG5886, CG5888, CG5890, CG5902, CG5910, CG5913, CG5916, CG5921,
CG5934, CG5946, CG5953, CG5958, CG5973, CG5986, CG5989, CG6005, CG6006, CG6013, CG6023, CG6040, CG6044, CG6051, CG6055, CG6066, CG6073, CG6094, CG6106, CG6118, CG6126, CG6144, CG6153, CG6154, CG6163,
CG6178, CG6180, CG6184, CG6191, CG6195, CG6230, CG6231, CG6236, CG6254, CG6276, CG6282, CG6287, CG6293, CG6294, CG6299, CG6310, CG6324, CG6325, CG6329, CG6330, CG6333, CG6340, CG6345, CG6357, CG6398,
CG6409, CG6418, CG6420, CG6421, CG6424, CG6425, CG6426, CG6428, CG6429, CG6454, CG6465, CG6470, CG6479, CG6481, CG6497, CG6511, CG6550, CG6565, CG6567, CG6574, CG6583, CG6592, CG6610, CG6621, CG6638,
CG6650, CG6654, CG6656, CG6659, CG6664, CG6678, CG6685, CG6686, CG6689, CG6693, CG6695, CG6700, CG6707, CG6712, CG6724, CG6726, CG6729, CG6739, CG6761, CG6765, CG6766, CG6770, CG6785, CG6788, CG6791,
CG6805, CG6833, CG6843, CG6845, CG6847, CG6867, CG6878, CG6891, CG6908, CG6928, CG6933, CG6937, CG6951, CG6959, CG6961, CG6962, CG6966, CG6983, CG6984, CG7006, CG7011, CG7016, CG7029, CG7044, CG7049

Factor: Raf (Raf oncogene)
